GO term: uridine catabolic process
Species: Dictyostelium discoideum
Database: Gene Ontology annotations
Description: The chemical reactions and pathways resulting in the breakdown of uridine, uracil riboside, a ribonucleoside very widely distributed but occurring almost entirely as phosphoric esters in ribonucleotides and ribonucleic acids.
Identifier: GO:0006218
Synonyms: uridine breakdown; uridine catabolism; uridine degradation
Parent terms: is a uridine metabolic process; is a pyrimidine ribonucleoside catabolic process
Aspect: biological process
Evidence codes: IBA biological aspect of ancestor; ISS sequence or structural similarity

Genes annotated directly (4):
- DDB_G0291478 (hypothetical protein): involved in, IBA
- iunH (N-D-ribosylpurine ribohydrolase): acts upstream of or within, ISS | involved in, IBA
- udpA (uridine phosphorylase): involved in, IBA
- udpB (uridine phosphorylase): involved in, IBA
